Organism: Homo sapiens
Source: Harmonizome dataset NURSA Protein-Protein Interactions
Set type: interacting protein
Association: protein-protein associations by co-occurrence of proteins in complexes recovered using IP-MS
Measurement: protein complex by immuno-precipitation followed by mass spectrometry

Genes (1):
SFN

Gene set: MAP4
microtubule-associated protein 4. The protein encoded by this gene is a major non-neuronal microtubule-associated protein. This protein contains a domain similar to the microtubule-binding domains of neuronal microtubule-associated protein (MAP2) and microtubule-associated protein tau (MAPT/TAU). This protein promotes microtubule assembly, and has been shown to counteract destabilization of interphase microtubule catastrophe promotion. Cyclin B was found to interact with this protein, which targets cell division cycle 2 (CDC2) kinase to microtubules. The phosphorylation of this protein affects microtubule properties and cell cycle progression. Multiple transcript variants encoding different isoforms have been found for this gene. [provided by RefSeq, Aug 2008] (NCBI Entrez Gene Database, 4134)
Link: http://www.ncbi.nlm.nih.gov/gene/4134
